Organism: Sus scrofa
Source: Gene Ontology annotations
Aspect: molecular function
Evidence codes: IDA direct assay; IEA electronic annotation; ISS sequence or structural similarity

Genes annotated directly (1):
- AOC1: enables, IDA PMID:8144586; ISS; IEA

GO term: diamine oxidase activity
Catalysis of the reaction: a diamine + H2O + O2 = a monoamine + NH4+ + H2O2.
Identifier: GO:0052597
Synonyms: diamine:oxygen oxidoreductase (deaminating) activity
Parent terms: is a oxidoreductase activity, acting on the CH-NH2 group of donors, oxygen as acceptor
Child terms with annotated genes: putrescine oxidase activity (1); histamine oxidase activity (1)
